Organism: Homo sapiens
Source: Enrichr library Orphanet Augmented 2021
Set type: genes associated with a disease
Resource: http://www.orphadata.org/

Genes (101):
- COL2A1 (collagen type II alpha 1 chain)
- RPS27P25 (ribosomal protein S27 pseudogene 25)
- GAL3ST3 (galactose-3-O-sulfotransferase 3)
- SOX3 (SRY-box transcription factor 3)
- RXRG (retinoid X receptor gamma)
- CACNA1S (calcium voltage-gated channel subunit alpha1 S)
- OTX2 (orthodenticle homeobox 2)
- ZIC3 (Zic family zinc finger 3)
- OR10R2 (olfactory receptor family 10 subfamily R member 2)
- MAGEL2 (MAGE family member L2)
- INSM2 (INSM transcriptional repressor 2)
- DPYSL5 (dihydropyrimidinase like 5)
- ACVR2B (activin A receptor type 2B)
- ACTN3 (actinin alpha 3)
- MYCN (MYCN proto-oncogene, bHLH transcription factor)
- ECEL1 (endothelin converting enzyme like 1)
- CCDC181 (coiled-coil domain containing 181)
- SPSB4 (splA/ryanodine receptor domain and SOCS box containing 4)
- SIX6 (SIX homeobox 6)
- DCLK3 (doublecortin like kinase 3)
- PPM1E (protein phosphatase, Mg2+/Mn2+ dependent 1E)
- RNF150 (ring finger protein 150)
- SNTG2 (syntrophin gamma 2)
- MYO3A (myosin IIIA)
- SLC7A3 (solute carrier family 7 member 3)
- RAX (retina and anterior neural fold homeobox)
- CHRNA3 (cholinergic receptor nicotinic alpha 3 subunit)
- RHO (rhodopsin)
- RND2 (Rho family GTPase 2)
- MEGF10 (multiple EGF like domains 10)
- BARHL2 (BarH like homeobox 2)
- TMEM179 (transmembrane protein 179)
- TLCD3B (TLC domain containing 3B)
- DEFB119 (defensin beta 119)
- CNTFR (ciliary neurotrophic factor receptor)
- ST8SIA2 (ST8 alpha-N-acetyl-neuraminide alpha-2,8-sialyltransferase 2)
- PURG (purine rich element binding protein G)
- SIX3 (SIX homeobox 3)
- BHLHE23 (basic helix-loop-helix family member e23)
- GNAT1 (G protein subunit alpha transducin 1)
- SALL4P7 (spalt like transcription factor 4 pseudogene 7)
- HFM1 (helicase for meiosis 1)
- ESRRB (estrogen related receptor beta)
- CACNG5 (calcium voltage-gated channel auxiliary subunit gamma 5)
- DLK1 (delta like non-canonical Notch ligand 1)
- NPVF (neuropeptide VF precursor)
- RBP3 (retinol binding protein 3)
- LRIT1 (leucine rich repeat, Ig-like and transmembrane domains 1)
- EPHA8 (EPH receptor A8)
- KIAA0408 (KIAA0408)
- C14orf39 (chromosome 14 open reading frame 39)
- OPN1LW (opsin 1, long wave sensitive)
- CAMKV (CaM kinase like vesicle associated)
- FIMP1 (fertilization-influencing membrane protein 1)
- ZNF423 (zinc finger protein 423)
- CRABP1 (cellular retinoic acid binding protein 1)
- GABRB3 (gamma-aminobutyric acid type A receptor subunit beta3)
- THSD7B (thrombospondin type 1 domain containing 7B)
- VSX2 (visual system homeobox 2)
- FEZF1 (FEZ family zinc finger 1)
- LMO1 (LIM domain only 1)
- GRK1 (G protein-coupled receptor kinase 1)
- TACR3 (tachykinin receptor 3)
- LRRC38 (leucine rich repeat containing 38)
- TMEM108 (transmembrane protein 108)
- RORB (RAR related orphan receptor B)
- MAB21L1 (mab-21 like 1)
- OR6B3 (olfactory receptor family 6 subfamily B member 3)
- FOXN4 (forkhead box N4)
- CDON (cell adhesion associated, oncogene regulated)
- PHF21B (PHD finger protein 21B)
- ADCY1 (adenylate cyclase 1)
- TMSB15A (thymosin beta 15A)
- TLX2 (T cell leukemia homeobox 2)
- SOX11 (SRY-box transcription factor 11)
- RASL10B (RAS like family 10 member B)
- FABP12 (fatty acid binding protein 12)
- REEP2 (receptor accessory protein 2)
- TRO (trophinin)
- TAFA4 (TAFA chemokine like family member 4)
- MYT1 (myelin transcription factor 1)
- RCOR2 (REST corepressor 2)
- ADAMTS19 (ADAM metallopeptidase with thrombospondin type 1 motif 19)
- CABP2 (calcium binding protein 2)
- NEUROD4 (neuronal differentiation 4)
- SYT6 (synaptotagmin 6)
- TMEM215 (transmembrane protein 215)
- GNAQP1 (G protein subunit alpha q pseudogene 1)
- KIRREL2 (kirre like nephrin family adhesion molecule 2)
- GUCA1A (guanylate cyclase activator 1A)
- ELSPBP1 (epididymal sperm binding protein 1)
- CNMD (chondromodulin)
- NKAIN1 (sodium/potassium transporting ATPase interacting 1)
- ATRNL1 (attractin like 1)
- LRIT2 (leucine rich repeat, Ig-like and transmembrane domains 2)
- SLN (sarcolipin)
- NMRK2 (nicotinamide riboside kinase 2)
- ZIC1 (Zic family zinc finger 1)
- CA14 (carbonic anhydrase 14)
- MYF6 (myogenic factor 6)
- CECR2 (CECR2 histone acetyl-lysine reader)

Gene list: Colobomatous optic disc-macular atrophy-chorioretinopathy syndrome ORPHA:435930
